RP11-119F19.2
Homo sapiens, miEAA, NPInter mature

microRNAs (17):
hsa-miR-302e, hsa-miR-520d-5p, hsa-miR-130a-3p, hsa-miR-106a-3p, hsa-miR-302a-3p, hsa-miR-223-3p, hsa-miR-520e-3p, hsa-miR-302d-3p, hsa-miR-520c-3p, hsa-miR-520b-3p, hsa-miR-373-3p, hsa-miR-184, hsa-miR-328-3p, hsa-miR-372-3p, hsa-miR-520a-5p, hsa-miR-302b-3p, hsa-miR-760
